Organism: Homo sapiens
Source: Enrichr library DisGeNET
Set type: genes associated with a disease
Resource: https://www.disgenet.org

Genes (77):
- ABCC9 (ATP binding cassette subfamily C member 9)
- ACTB (actin beta)
- ACTG1 (actin gamma 1)
- AKT1 (AKT serine/threonine kinase 1)
- ALDH3A2 (aldehyde dehydrogenase 3 family member A2)
- ALG9 (ALG9 alpha-1,2-mannosyltransferase)
- ANKH (ANKH inorganic pyrophosphate transport regulator)
- B3GALT6 (beta-1,3-galactosyltransferase 6)
- B4GALT7 (beta-1,4-galactosyltransferase 7)
- BMPR1B (bone morphogenetic protein receptor type 1B)
- CEP120 (centrosomal protein 120)
- COL2A1 (collagen type II alpha 1 chain)
- CTSA (cathepsin A)
- CTSK (cathepsin K)
- DCHS1 (dachsous cadherin-related 1)
- DMP1 (dentin matrix acidic phosphoprotein 1)
- DYM (dymeclin)
- DYNC2H1 (dynein cytoplasmic 2 heavy chain 1)
- DYNC2I1 (dynein 2 intermediate chain 1)
- DYNC2I2 (dynein 2 intermediate chain 2)
- DYNC2LI1 (dynein cytoplasmic 2 light intermediate chain 1)
- ENPP1 (ectonucleotide pyrophosphatase/phosphodiesterase 1)
- ERF (ETS2 repressor factor)
- FAT4 (FAT atypical cadherin 4)
- FGFR3 (fibroblast growth factor receptor 3)
- FLNA (filamin A)
- GDF5 (growth differentiation factor 5)
- GJA1 (gap junction protein alpha 1)
- GLI3 (GLI family zinc finger 3)
- GNAS (GNAS complex locus)
- HSPG2 (heparan sulfate proteoglycan 2)
- IDUA (alpha-L-iduronidase)
- IFT140 (intraflagellar transport 140)
- IFT172 (intraflagellar transport 172)
- IFT80 (intraflagellar transport 80)
- IHH (Indian hedgehog signaling molecule)
- KCNJ8 (potassium inwardly rectifying channel subfamily J member 8)
- KIF22 (kinesin family member 22)
- LEMD3 (LEM domain containing 3)
- LIFR (LIF receptor subunit alpha)
- LMX1B (LIM homeobox transcription factor 1 beta)
- NEU1 (neuraminidase 1)
- NLRC4 (NLR family CARD domain containing 4)
- NLRP3 (NLR family pyrin domain containing 3)
- NOTCH2 (notch receptor 2)
- P4HB (prolyl 4-hydroxylase subunit beta)
- PEX1 (peroxisomal biogenesis factor 1)
- PEX10 (peroxisomal biogenesis factor 10)
- PEX11B (peroxisomal biogenesis factor 11 beta)
- PEX12 (peroxisomal biogenesis factor 12)
- PEX13 (peroxisomal biogenesis factor 13)
- PEX14 (peroxisomal biogenesis factor 14)
- PEX16 (peroxisomal biogenesis factor 16)
- PEX19 (peroxisomal biogenesis factor 19)
- PEX2 (peroxisomal biogenesis factor 2)
- PEX26 (peroxisomal biogenesis factor 26)
- PEX3 (peroxisomal biogenesis factor 3)
- PEX5 (peroxisomal biogenesis factor 5)
- PEX6 (peroxisomal biogenesis factor 6)
- PEX7 (peroxisomal biogenesis factor 7)
- PHYH (phytanoyl-CoA 2-hydroxylase)
- POLR1C (RNA polymerase I and III subunit C)
- POLR1D (RNA polymerase I and III subunit D)
- PTEN (phosphatase and tensin homolog)
- PTH1R (parathyroid hormone 1 receptor)
- RECQL4 (RecQ like helicase 4)
- RUNX2 (RUNX family transcription factor 2)
- SEC23A (SEC23 homolog A, COPII component)
- SEC24D (SEC24 homolog D, COPII component)
- SF3B4 (splicing factor 3b subunit 4)
- SLC39A13 (solute carrier family 39 member 13)
- TCOF1 (treacle ribosome biogenesis factor 1)
- TREM2 (triggering receptor expressed on myeloid cells 2)
- TRPV4 (transient receptor potential cation channel subfamily V member 4)
- TTC21B (tetratricopeptide repeat domain 21B)
- TYROBP (transmembrane immune signaling adaptor TYROBP)
- WDR19 (WD repeat domain 19)

Set: Abnormal skeletal development
